Compounds and their targets, DrugCentral
Organism: Equus caballus

adenosine phosphate: Alcohol dehydrogenase (P00327|P00328; pKi 4.42; enzyme)
bambuterol: Cholinesterase (BCHE; pIC50 6.92; enzyme)
chlordiazepoxide: Cholinesterase (BCHE; pKi 6.52; enzyme)
diazepam: Cholinesterase (BCHE; pKi 7.37; enzyme)
donepezil: Butyrylcholinesterase (BCHE; pKi 6.19; enzyme)
donepezil: Cholinesterase (BCHE; pIC50 6.08; enzyme)
econazole: Cholinesterase (BCHE; pIC50 4.76; enzyme)
fomepizole: Alcohol dehydrogenase (P00327|P00328; pKd 7.89; enzyme)
galantamine: Butyrylcholinesterase (BCHE; pKi 5.1; enzyme)
galantamine: Cholinesterase (BCHE; pKi 5.03; enzyme)
hexafluronium: Butyrylcholinesterase (BCHE; pKi 6.47; enzyme)
hydralazine: Cholinesterase (BCHE; pKi 5.72; enzyme)
ipidacrine: Cholinesterase (BCHE; pIC50 7.15; enzyme)
lovastatin: Cholinesterase (BCHE; pKi 5.96; enzyme)
mepacrine: Cholinesterase (BCHE; pIC50 5.35; enzyme)
metixene: Cholinesterase (BCHE; pIC50 5.8; enzyme)
miconazole: Cholinesterase (BCHE; pIC50 5.17; enzyme)
neostigmine: Cholinesterase (BCHE; pIC50 7.15; enzyme)
nifedipine: Cholinesterase (BCHE; pKi 5.92; enzyme)
periciazine: Cholinesterase (BCHE; pIC50 6.64; enzyme)
physostigmine: Butyrylcholinesterase (BCHE; pIC50 7.8; enzyme)
physostigmine: Cholinesterase (BCHE; pKi 7.39; enzyme)
picloxydine: Cholinesterase (BCHE; pKi 6.21; enzyme)
pitolisant: Cholinesterase (BCHE; pIC50 5.08; enzyme)
pitolisant: Cholinesterase (BCHE; pIC50 5.08; enzyme)
profenamine: Butyrylcholinesterase (BCHE; pKi 7.7; enzyme)
profenamine: Cholinesterase (BCHE; pIC50 6.14; enzyme)
quinidine: Cholinesterase (BCHE; pIC50 5.13; enzyme)
rivastigmine: Butyrylcholinesterase (BCHE; pIC50 6.8; enzyme)
rivastigmine: Cholinesterase (BCHE; pIC50 6.08; enzyme)
serine: Cholinesterase (BCHE; pIC50 7.8; enzyme)
simvastatin: Cholinesterase (BCHE; pKi 6.12; enzyme)
tacrine: Butyrylcholinesterase (BCHE; pKi 8.15; enzyme)
tacrine: Cholinesterase (BCHE; pIC50 8.61; enzyme)
triflupromazine: Cholinesterase (BCHE; pIC50 5.13; enzyme)
velnacrine: Butyrylcholinesterase (BCHE; pIC50 7.27; enzyme)
